TG(18:1(9Z)/24:1(15Z)/18:3(9Z,12Z,15Z))
Homo sapiens, Harmonizome dataset HMDB Metabolites of Enzymes

Link: http://www.hmdb.ca/metabolites/HMDB49994
Set type: metabolite
Association: protein-metabolite associations by manual literature curation
Measurement: association by literature curation

Genes (34):
APOA1, APOA4, APOA5, APOB, APOC3, APOE, CD36, CEL, CES1, CETP, CPT1A, CPT1B, CPT2, DGAT1, DGAT2, LIPA, LIPC, LIPE, LIPF, LIPG, LPL, MGLL, MOGAT1, MOGAT2, MOGAT3,
MTTP, P4HB, PLB1, PNLIP, PNLIPRP1, PNLIPRP2, PNPLA3, PNPLA4, SLC27A1
